Organism: Homo sapiens
Source: Harmonizome dataset CTD Gene-Disease Associations
Set type: disease
Association: gene-disease associations by manual literature curation
Measurement: association by literature curation

Genes (25):
CYP11A1 NR5A1 VEGFA AKT1 POMC IL4 CCL2 CCL11 PRL ABCB1 HSD11B2 GH1 KRT8 AR CTSD ACTG2 FAS IFNG MAPK1 TNF MAP2K1 PER1 IL5 ABCC3 TAT

Gene set: Adrenal Insufficiency
Insufficient production of steroid hormones (primarily cortisol) by the adrenal glands as a result of a primary defect in the glands themselves. (Human Phenotype Ontology, HP_0000846)
Link: http://ctdbase.org/detail.go?type=disease&acc=MESH:D000309
